Gene set: PMC5728719-elife-28415-fig2-data1.xlsx-11 Front V 15 Leader DE Up txt-Name
Species: Homo sapiens
Database: Enrichr library Rummagene signatures
Study: PMC5728719
Set type: gene sets mined from supplementary tables of open-access papers
Resource: https://rummagene.com/

Labelled up (320):
IFITM2 SH3TC2 JAM2 AIFM3 SMPD3 FBXO16 ZIC3 LTK RGR PNPLA2 MC5R SSTR1 SLC4A11 USF1 PDLIM4 RCAN2 ACP3 APC2 CAV3 SPIRE2 JAKMIP3 GTF2A1L ZIC1 SACK1G NEURL1
HOXB1 EPHA7 SVOPL SLC18A2 FAM180A NOX3 NAV3 ITPK1 RASSF2 HCN2 APOH SRGN RTN4R SEMA7A NANOGP1 TEK EPHX4 PLP1 CLYBL GLDN RAP1GAP2 KCNV1 IQSEC3 NR4A2 CNIH3
LAMC2 OLIG3 HEBP2 MAPT PIK3AP1 TRIM67 KIAA0513 MLANA NTRK2 NAALAD2 PLXNA4 CFAP65 RNF212 COL7A1 MGP TXK NXNL1 CTSZ CRNN WNT7B SLC39A12 BAAT CD83 RFX8 SCTR
MYL4 RIPK4 TRHR DACT2 BCAS1 UNC5D MC1R FRS3 ATP1B4 RPRML AQP12A MCMDC2 GBE1 KCNJ8 SLC6A11 FHL2 GRM5 BMP4 NDP MAMDC2 TAFA1 ASTN1 MSS51 NR6A1 CSGALNACT1
P2RY4 MUC5B NPHS2 IL13RA2 MUC13 RXRG GPRIN3 NKAIN1 COLQ SLC15A2 BFSP2 C8orf44-SGK3 NANOG CDH10 SIGIRR TIE1 AMZ1 RASD2 SERPINF2 MANSC4 SLC4A4 CHRNA9 HBG1 GJD4 HNF1A
PSTPIP2 ITGBL1 CELSR2 MOXD1 C1S MMP17 IFI30 OPRL1 HAPLN2 LMO4 PPEF1 PDE8A CAPN8 FABP7 NEU4 OTOGL GDF10 GLRX LRP8 SLC5A12 TMEM82 PTPN6 ADAM8 VIP CASZ1
MTTP RGS19 LGALS2 PADI1 TRPM3 CNGA2 EGF PRSS56 NTRK1 COL9A1 PPM1L NRAP DCLK1 GRIN2C TMEM116 FOXG1 CERS3 CYP17A1 SACK1A FABP3 VSTM2A GLIS1 FAM13C TAP1 GPR151
HBG2 BCL2L14 RNF213 RTN4RL1 NTM CALCA RBPJL ABLIM2 TDRD6 SOX10 DMRTB1 TRPC3 NDRG4 NGB SLC27A6 TFAP2B SPIRE1 AQP12B GRIA3 MBP GSG1L PAQR7 SCUBE2 TRPV4 GLI1
PAPPA RYR2 ALPK1 MEOX2 CXCR4 ANKEF1 CDH7 EPHA4 RGCC CRHR1 GATAD2B RHOBTB3 TRPM2 MST1R SLC4A5 LAMC3 LMX1A FGD4 SHISA3 BCL11A HABP2 SEZ6L RAB11FIP5 UBXN11 DLGAP2
LGR6 CCDC141 FYB2 RPH3A IGSF3 HIVEP2 MATN3 FAM181A PTN GOLPH3L PRSS35 SGK3 ZNF488 SOX13 TMC3 SNX18 DRAXIN MYO7A SOX8 COL9A3 THSD1 RNF157 HBZ LRIG1 NOG
TAL2 VWA2 SLC28A3 LINC02210-CRHR1 ACAN CALN1 RDH8 HTR7 BEGAIN GABRA6 DHRS9 SCIN ITGA2 SLC14A2 STK32A ANKRD33B CSMD3 KNDC1 ELL2 MSX1 FZD10 ADAMTS7 MEGF9 HBE1 GJB1
ARMC3 GAL3ST1 TM6SF2 PAX3 EDNRB ANKRD24 CSMD1 OVCH2 NINJ2 ACSL6 MROH1 IFITM3 HRH1 ST8SIA1 AGMO SYCP1 CABP7 CABCOCO1 PGAP3 FAM222A GFRA3 VWC2 PROCA1 CDH20 HPSE
FADS6 SULT1C3 ADCY8 TMEM156 IFIH1 TAFA5 TTN FHAD1 OTOF CATSPERE GREB1L SULT1C4 RGS7 NANOGP8 GC SLC25A42 ANKRD60 ABTB2 MLC1 KCNJ15
